# PDGFRA (platelet derived growth factor receptor alpha)

Organism: Homo sapiens
Source: KEA3, ARCHS4.coexp library
Content: genes co-expressed with the kinase across public RNA-seq samples

Co-expressed genes (300):
SMOC1, CA10, C1QL1, CADM2, FERMT2, LAMC1, ABI3BP, TRIB2, SSC5D, SALL3, NID2, SPOCK1, PAMR1, VASN, FGF10, ADAM33, SHC3, MEDAG, SH3PXD2B, ACKR4, KANK1, THBS2, GPSM2, AFAP1L2, OSMR,
SEPTIN2, EMILIN1, TNS2, LRP4, DAB2, CAVIN1, PTPN13, CRYGA, HEG1, C1S, VCAN, SLC35F1, CNTN1, ARNT2, PTPRZ1, ZHX3, S100B, ATP2B4, OSR2, SPARC, DKK3, ETV1, SNED1, HTRA1, MMP14,
SCRG1, PCDHGC4, CALU, PARVA, LAMA2, TNR, PLPP3, CEMIP, DCHS1, XYLT1, SCARB2, COL6A1, EFEMP2, CHST3, CTHRC1, LRRC4C, GPX8, CDH11, PDE5A, SVEP1, SLC1A1, APOD, CACNG4, TRPA1, SASH1,
ADAMTSL1, PLEKHH2, ADGRA2, BACE1, COL6A3, SCARF2, TMTC1, SLC2A10, COL12A1, WNT5A, EVC, IGFBP5, SOX8, DDR2, ZCCHC24, SPRED1, COL5A2, MARCHF9, LIMS2, EIF4A2P2, AEBP1, FBLN1, DSEL, ZNF488, RPS6KC1,
PDZD2, LAMB1, GAS1, SH3PXD2A, KIF26B, ARHGAP42, FBLN5, FSTL1, COLEC12, RAB31, GRIK3, TCF12, LOXL1, COL16A1, ADGRL3, RANP5, NT5E, APCDD1, LOX, BCHE, DCN, RECK, MEGF11, OLIG2, SERPINH1,
TRAM2, IL1R1, CLIC4, ZNF469, PTK7, RANBP17, GAS6, GREM1, NBL1, BCAN, CREB3L1, COL6A2, PCOLCE, NID1, BRINP3, PODN, COL15A1, DST, LIFR, MRC2, TMEM165, MAML2, EHD2, FN1, MXRA8,
CLOCK, SETD5, MYLK, MMP16, CRISPLD2, MRGPRF, FKBP10, LNX1, STON1, PTPRG, FGF7, ZNF543, CTSK, OLIG1, LTBP1, TWSG1, TMEM119, ZEB1, NDST1, PDGFRB, CCDC50, ACTG1P18, ITGBL1, SDC3, ITGA11,
LAMB2, SGCZ, SEPTIN11, ISLR, FBN1, TPM4, COL3A1, DOCK1, PCDH18, RCN3, NFIX, TNC, PCDHGC3, ALPK2, ANGPTL2, SPRY4, ABL1, CCDC80, SOX6, ITGB1, ITGAV, AFAP1, RAB23, SEMA5A, TIMP2,
EXT1, PCDHGB5, PKD2, RASSF8, COL1A2, QSOX1, PXDN, LUZP2, AGAP2, LRP6, TWIST2, FIBIN, SYT11, RPS6KA2, COL14A1, LOXL2, KANK2, NOTCH2, ADAMTS1, FAM114A1, MXRA5, SGCD, EPN2, ADAMTS2, NAV1,
PMP2, KCNK2, QKI, LTBP2, HMCN1, PEAK1, CHRM2, GNG12, CKAP4, FAT4, ALDH1L2, FGFR1, MPZL1, LARGE1, TRIO, JCAD, CCN4, OS9, GALNT5, WSCD1, PCDH15, BMPER, PTGIS, SCD5, PHLDB1,
LPAR1, PXDC1, NEO1, NLGN3, SGCB, MMP2, MACF1, SH3D19, REV3L, ADAMTS12, CALD1, CLMP, CD248, KIF13A, PRRX1, TEAD1, COL1A1, LUM, COL20A1, THY1, NFATC4, FRMD6, SLIT3, SPIRE1, DGKI,
PCDH17, C1R, GTF2IP4, BDKRB2, LAMA4, COL5A1, LHFPL3, ANTXR1, CYBRD1, FKBP9, KIRREL1, IGFBP4, MFAP4, LRP1, CASK, BGN, CAMSAP2, IL6ST, DLC1, FBLN2, KCND2, LIMA1, CSPG4, CSPG5, FCHSD2
